# 4-phenylenediamine

Organism: Homo sapiens
Source: Harmonizome dataset CTD Gene-Chemical Interactions
Set type: chemical
Association: gene-chemical associations by manual literature curation
Measurement: association by literature curation

Genes (20):
- CCL2 (C-C motif chemokine ligand 2)
- CCR6 (C-C motif chemokine receptor 6)
- CD274 (CD274 molecule)
- CD86 (CD86 molecule)
- CSF2 (colony stimulating factor 2)
- CXCL2 (C-X-C motif chemokine ligand 2)
- CXCL8 (C-X-C motif chemokine ligand 8)
- CXCR4 (C-X-C motif chemokine receptor 4)
- GSTP1 (glutathione S-transferase pi 1)
- IFNG (interferon gamma)
- IL1A (interleukin 1 alpha)
- IL2 (interleukin 2)
- IL4 (interleukin 4)
- IL6 (interleukin 6)
- NAT1 (N-acetyltransferase 1)
- NAT2 (N-acetyltransferase 2)
- NFE2L2 (NFE2 like bZIP transcription factor 2)
- PRDX3 (peroxiredoxin 3)
- TNF (tumor necrosis factor)
- VEGFA (vascular endothelial growth factor A)

Link: http://ctdbase.org/detail.go?type=chem&acc=C029728
